Organism: Danio rerio
Source: FishEnrichr library GO Biological Process 2018
Set type: genes annotated to a Gene Ontology biological process

Genes (45):
mstna LOC100332902 smtlb ephb3a vegfd ntrk1 erbb4b epha2a epha2b lmtk2 ghrb bmp7a tgfb1a brat1 LOC100329589 ephb1 vegfc gdf11 vegfbb vegfba csf1rb ghra ephb4a tgfb1b tie1
egfra ngfra inha aplnrb alk mstnb ephb4b erbb3b ngfrb ephb3 il11b erbb4a csf1ra bmp7b pdgfra erbb3a met ephb6 il6st smtla

Gene set: il11a
